GO term: ATR-ATRIP complex
Species: Candida albicans SC5314
Database: Gene Ontology annotations
Description: A protein complex that contains the protein kinase ATR and ATR-interacting protein (ATRIP) and binds single-stranded DNA; ssDNA binding affinity is increased in the presence of replication protein A.
Identifier: GO:0070310
Parent terms: is a nuclear protein-containing complex
Aspect: cellular component
Evidence codes: IEA electronic annotation

Genes annotated directly (1):
- MEC1 (protein kinase): part of, IEA
